Organism: Gallus gallus
Source: Gene Ontology annotations
Aspect: molecular function
Evidence codes: IBA biological aspect of ancestor; IEA electronic annotation

Genes annotated directly (1):
- ALDH5A1: enables, IEA; IBA

GO term: succinate-semialdehyde dehydrogenase (NAD+) activity
Catalysis of the reaction: succinate semialdehyde + NAD+ + H2O = succinate + NADH + H+.
Identifier: GO:0004777
Parent terms: is a aldehyde dehydrogenase (NAD+) activity; is a succinate-semialdehyde dehydrogenase [NAD(P)+] activity
